# Perry syndrome

Organism: Rattus norvegicus
Source: Alliance of Genome Resources disease annotations
Evidence codes: IEA electronic annotation

A syndrome characterized by parkinsonism, hypoventilation, depression, and weight loss and that has material basis in heterozygous mutation in the DCTN1 gene on chromosome 2p13.

Associated genes (2):
- Dctn1 (dynactin subunit 1): marker via orthology, IEA based on DCTN1 (Hsa) | implicated via orthology, IEA based on DCTN1 (Hsa), DCTN1-p150 (Dme), Dctn1 (Mmu)
- Tardbp (TAR DNA binding protein): marker via orthology, IEA based on TARDBP (Hsa)

Identifier: DOID:0060486
Synonyms: parkinsonism with alveolar hypoventilation and mental depression
Parent terms: is a autosomal dominant disease; is a Parkinsonism; is a syndrome; is a Hypoventilation
